Organism: Homo sapiens
Source: ChEA3 tissue library, retina
Content: genes co-expressed with the factor in samples of this tissue

Co-expressed genes (300):
AGO4, USP47, KDR, FBXW7, CLASP2, BTBD8, GTF2IRD2B, TRIB2, GRIA4, TRAK1, DOP1A, ANGPTL1, CNOT6L, GATB, GRIA1, MARCHF1, YTHDC1, B3GALT2, P2RY1, AMY2B, PCM1, CRB1, SLC25A27, FAM184A, NSG2,
EPHA3, NBEA, PRSS35, TRIM9, B3GLCT, VSX2, RIMBP2, PRKACB, HEATR5B, KMT5B, RGS8, TOP2B, DENND11, MTURN, FBXO3, NEUROD4, ACVR2A, ELF2, FAM168A, RSBN1, CXXC4, SPON1, MOB3B, PPFIA2, AFTPH,
KDM5B, CLK4, PDIK1L, C3orf70, NCAM1, FABP7, CASTOR3P, MAGI1, EPB41L5, CCNG2, KIF1B, C9orf72, EPC2, SEMA5B, AKAP7, MED13L, ZNF502, CSRNP3, GPM6A, THSD7A, SSBP2, EPM2AIP1, RP11-213G2.3, MAP3K4, TFAP2E,
SYT6, MEGF10, TXNDC16, MAB21L1, PAN3, PCMTD1, SP4, GPBP1, ZNF510, SSX2IP, SLAIN1, ZNF596, ARMC8, ZBTB44, C1QTNF3-AMACR, PIK3CA, FRYL, MPPED2, DCAF8, NR2E1, TTLL7, CELF2, TTC21B, STON1, EML1,
LSM11, C2CD5, CADM3, PTAR1, BHLHE22, EPB41, TMEM161B, RLF, MTERF2, DPY19L2, HFM1, OLFM3, FAM161A, REPS1, VIPR2, RHBDL3, KCTD6, CCDC191, RSBN1L, PPM1A, SF3B1, BTAF1, PCF11, ZNF354C, MAGI3,
VPS36, DCLK2, ZDHHC17, CLK1, KLHDC8A, BLTP1, NRCAM, ID4, ASTN1, MEIS1, CADPS, OGA, SORCS1, HDAC9, RALGPS2, RGS16, SORCS2, PHF3, MGARP, SENP6, CNTNAP4, KAT2B, CCDC181, MTERF4, MSL2,
WDFY3, ZBTB18, AIF1L, ZSWIM5, ZNF197, ZFP62, BRAF, STRBP, GKAP1, RNF144A, NT5C2, ZNF641, KBTBD2, ATG2B, BBIP1, PEX1, KIDINS220, KDM3A, PTPRZ1, SOX2, BTG1, ZNF25, ST18, USPL1, GPM6B,
TFAP2B, MTMR9, STXBP5L, SAXO6, CACNA2D2, ZNF654, TDRD6, ZNF518A, SEL1L3, RUFY3, LZTFL1, HEYL, ZNF879, SECISBP2, RASA4, PTPN13, RBM6, CREBZF, SETD2, RORB, SLC35F1, KIAA0232, KIT, TTC32, MATR3,
RNF146, CRBN, AP4B1, KAT6B, SDHAP1, PTPRD, DDX6, MAPK8, TKTL2, ZNF638, RABGAP1, ILDR2, ARL6, ZNF608, DPY19L2P4, BRD10, FAM184B, TMEM244, SCYL3, RSF1, ZNF248, KLF12, STAG1, LGR4, HEY2,
CILK1, SCN2A, TRIM67, ZNF577, GDAP1, RPL12P30, ARID4B, ZSCAN26, SLC1A7, DENND4C, KMT2E, TRIM2, LRRN3, ZNF292, ZBTB37, CLASP1, BACH2, NKAIN2, RD3L, ZNF662, SENP7, ZNF385D, PHF2, C11orf87, NWD2,
ASH1L, AASDH, SALL3, TP53AIP1, COA5, SRGAP3, TMTC2, UBN2, CELF6, AKT3, POU2F1, ZNF250, GRIK2, MINDY3, ICA1L, IPMK, GRM6, DLG2, MON2, HCFC2, NEUROD1, RPS27P25, BTRC, PTPN4, ARHGEF26,
COX20, AGGF1, RBM33, PCYT1B, REV1, CADM2, ANKRD46, NEUROG2, MARK1, UBR3, ASCL1, LCA5, CRHR1, LHX9, VPS8, SYT11, ARHGAP21, CGN, KDM3B, CELF4, PTPRO, PGGT1B, NAB1, NCOA2, UBXN7

Transcription factor: ARNTL (basic helix-loop-helix ARNT like 1)
